Organism: Candida albicans SC5314
Source: Gene Ontology annotations
Aspect: molecular function
Evidence codes: IBA biological aspect of ancestor

Genes annotated directly (1):
- ALG7: enables, IBA

GO term: UDP-N-acetylglucosamine-dolichyl-phosphate N-acetylglucosaminephosphotransferase activity
Catalysis of the reaction: UDP-N-acetyl-D-glucosamine + dolichyl phosphate = UMP + N-acetyl-D-glucosaminyl-diphosphodolichol.
Identifier: GO:0003975
Synonyms: UDP-N-acetylglucosamine-dolichyl-phosphate N-acetylglucosamine-1-phosphate transferase activity
Parent terms: is a phosphotransferase activity, for other substituted phosphate groups
